Organism: Mus musculus
Source: Gene Ontology annotations
Aspect: molecular function
Evidence codes: IBA biological aspect of ancestor; IEA electronic annotation; ISO sequence orthology; ISS sequence or structural similarity

Genes annotated directly (2):
- Pcbd1: enables, IEA; ISS; IBA; ISO
- Pcbd2: enables, IEA

GO term: 4-alpha-hydroxytetrahydrobiopterin dehydratase activity
Catalysis of the reaction: (6R)-6-(L-erythro-1,2-dihydroxypropyl)-5,6,7,8-tetrahydro-4a-hydroxypterin = (6R)-6-(L-erythro-1,2-dihydroxypropyl)-7,8-dihydro-6H-pterin + H2O.
Identifier: GO:0008124
Synonyms: 4a-hydroxytetrahydrobiopterin dehydratase activity; pterin-4-alpha-carbinolamine dehydratase activity; pterin-4a-carbinolamine dehydratase activity
Parent terms: is a hydro-lyase activity
